Organism: Sus scrofa
Source: Gene Ontology annotations
Aspect: cellular component
Evidence codes: IEA electronic annotation

Genes annotated directly (1):
- UBQLN4 (ubiquilin 4): colocalizes with, IEA

GO term: cytosolic proteasome complex
A proteasome complex found in the cytosol of a cell.
Identifier: GO:0031597
Parent terms: is a proteasome complex; part of cytosol
